# Visceral adipose tissue adjusted for BMI

Organism: Homo sapiens
Source: Harmonizome dataset GWAS Catalog SNP-Phenotype Associations
Set type: phenotype
Association: gene-phenotype associations by manual GWAS curation
Measurement: genetic association by data aggregation from genome-wide association and other genetic association studies

Genes (21):
- RBFOX1 (RNA binding fox-1 homolog 1)
- TAF4B (TATA-box binding protein associated factor 4b)
- SNX29 (sorting nexin 29)
- SLC7A10 (solute carrier family 7 member 10)
- KCND3 (potassium voltage-gated channel subfamily D member 3)
- MAD2L2 (mitotic arrest deficient 2 like 2)
- MICA (MHC class I polypeptide-related sequence A)
- SLC39A11 (solute carrier family 39 member 11)
- LOC101928114
- LOC101927354
- RREB1 (ras responsive element binding protein 1)
- SIK3 (SIK family kinase 3)
- DNAH10 (dynein axonemal heavy chain 10)
- RHBG (Rh family B glycoprotein)
- KCNG4 (potassium voltage-gated channel modifier subfamily G member 4)
- TP73 (tumor protein p73)
- GPATCH2 (G-patch domain containing 2)
- ADAMTS9-AS2 (ADAMTS9 antisense RNA 2)
- KSR2 (kinase suppressor of ras 2)
- TLE1 (TLE family member 1, transcriptional corepressor)
- ADAMTS2 (ADAM metallopeptidase with thrombospondin type 1 motif 2)

Link: https://www.ebi.ac.uk/gwas/search?query=Visceral adipose tissue adjusted for BMI
